GO0086004 regulation of cardiac muscle cell contraction
Mus musculus, miEAA, miRWalk GO mature

microRNAs (10):
- mmu-miR-149-5p
- mmu-miR-15a-5p
- mmu-miR-205-5p
- mmu-miR-223-3p
- mmu-miR-26a-5p
- mmu-miR-324-3p
- mmu-miR-34b-5p
- mmu-miR-425-5p
- mmu-miR-541-5p
- mmu-miR-9-5p
